Kinase: ARAF (A-Raf proto-oncogene, serine/threonine kinase)
Species: Homo sapiens
Database: KEA3, GTEx.coexp library
Content: genes co-expressed with the kinase across GTEx samples

Co-expressed genes (300):
ABCB7, ACADS, ACSF3, ACTMAP, ADPRM, ADSL, AGO2, AKAP8, ALG12, ALKBH1, ALKBH3, ANAPC16, ANXA11, APBA3, APEH, ASB16-AS1, ATF1, ATG4A, BCKDHA, BCKDK, BCL2L12, BFAR, BLVRB, BORCS6, BRF2,
BRI3, BRMS1, C14orf93, C2orf68, C6orf47, CCDC174, CCDC22, CCDC71, CDC26, CDK5RAP1, CDKAL1, CHCHD3, CHMP6, CHRAC1, CHRNA10, CLN3, CLPP, CNBP, CNPPD1, COQ2, COQ8A, CTDNEP1, CTDSP1, CUL4A, CYB561D2,
CYB5R1, CYREN, DAP3, DDX54, DDX59, DEDD, DERL1, DET1, DHRS4, DHRS7, DHRSX, DHX16, DHX37, DIAPH1, DNAJB12, DNAJC17, DNASE1L1, DNMT3A, DNTTIP1, DPH2, DPP9, DRG2, DYM, EEFSEC, EEPD1,
EHBP1L1, EIF3C, EIF3G, EIF3K, EIF4EBP3, ENDOG, ESRRA, FAM185A, FARS2, FASTKD4, FBXO38, FHL3, FLAD1, FLII, FXN, GEMIN7, GMPR, GNG5, GNL3L, GPATCH3, GSTK1, GTF2IRD2B, GUCD1, GYS1, HADHA,
HELQ, HEXIM2, HSPBAP1, HUS1, IFRD2, IGF2R, IL6R, INTS12, INTS15, INTS4, INTS5, JAGN1, KIAA2013, LACTB, LENG1, LIMD1, LINC02035, LPCAT3, LSM10, LSMEM1, LYSET, MACROD1, MAF1, MAP2K3, MAP2K6,
MAPKAPK2, MAVS, MCEE, MED11, METTL25, MIF4GD, MLX, MLXIP, MMADHC, MOB3C, MPPE1, MRPL11, MRPL58, MRPL9, MRPS18A, MRPS18B, MTMR14, MUL1, MYCBP, NFATC1, NFYC, NHEJ1, NKAP, NKIRAS2, NME6,
NMNAT1, NOA1, NR1H2, NRDE2, NSMCE2, NSUN5, NT5C, NUB1, NUBP1, NUDT13, NUDT19, NUDT22, OCEL1, OMA1, OXA1L, OXNAD1, PABPC4, PCBD2, PCBP1, PCGF1, PCIF1, PGM1, PIGBOS1, PLEKHF1, PLGRKT,
PLIN5, PMF1, POLD4, POLG, POLM, POLR1H, POLR3E, PPCDC, PPP3CB-AS1, PREB, PRICKLE3, PRKCQ, PRPF18, PSMA7, PSMD13, PTCD1, PUS3, QRSL1, RAB1B, RAD23A, RAF1, RCSD1, RFXANK, RGP1, RILP,
RNF123, RNF31, RNPEPL1, RP9, RPIA, RPP25L, RPS6KA3, RPUSD4, RRP36, RUFY1, SAMM50, SCYL3, SDHAF2, SDR39U1, SERTAD3, SGF29, SH2B2, SHLD1, SLC25A20, SLC25A38, SLC35A4, SMIM26, SNAI3, SNHG16, SNRNP35,
SP2, SPPL2A, SPSB3, SSH2, SUCLG2, SWSAP1, SYNGR2, SYS1, TADA2B, TAF6L, TAF8, TAPBPL, TBC1D22A, TCEA3, TCIRG1, TEAD4, TEP1, TEPSIN, TFEB, THAP11, THOC6, TIMM17B, TIRAP, TMED1, TMEM11,
TMEM140, TMEM150A, TMEM161A, TMEM179B, TMEM186, TMEM187, TMLHE, TMUB1, TNIP1, TNIP2, TOR3A, TRABD, TRADD, TRIM52-AS1, TRMT2B, TRPT1, TTI1, TTN-AS1, TWF2, TXNDC11, TYW2, UBR2, USP19, USP39, UXT,
VMAC, VPS26C, WDR45, WDR55, WDR77, WDR83OS, WHAMM, WIPI1, ZBTB42, ZDHHC7, ZMAT5, ZNF282, ZNF394, ZNF480, ZNF511, ZNF524, ZNF526, ZNF564, ZNF586, ZNF592, ZNF672, ZNF784, ZNF787, ZNF865, ZXDC
